negative regulation of mitochondrial fission
Drosophila melanogaster, Gene Ontology annotations

Any process that decreases the rate, frequency or extent of mitochondrial fission. Mitochondrial fission is the division of a mitochondrion within a cell to form two or more separate mitochondrial compartments.

Identifier: GO:0090258
Synonyms: negative regulation of mitochondrial division
Parent terms: is a negative regulation of organelle organization; is a negative regulation of developmental process; is a regulation of mitochondrial fission
Regulates: negatively regulates mitochondrial fission
Aspect: biological process
Evidence codes: IMP mutant phenotype

Genes annotated directly (2):
- bb8 (big bubble 8): involved in, IMP PMID:27529784
- Paris (Parkin Interacting Substrate): involved in, IMP (occurs in UBERON:0000540) PMID:32138754
